Compound: sulfanitran
Species: Homo sapiens
Database: DSigDB
Evidence: PubChem bioassay activity

Targets (2):
- HPGD (15-hydroxyprostaglandin dehydrogenase): Potency 22.3872 uM
- GBA1 (glucosylceramidase beta 1): Potency 15.8489 uM
